Organism: Xenopus laevis
Source: Alliance of Genome Resources disease annotations
Evidence codes: IEA electronic annotation

Associated genes (2):
- acta1.L (actin, alpha 1, skeletal muscle L homeolog): implicated via orthology, IEA based on ACTA1 (Hsa)
- acta1.S (actin, alpha 1, skeletal muscle S homeolog): implicated via orthology, IEA based on ACTA1 (Hsa)

Disease: congenital myopathy 2C
A congenital myopathy that is characterized by severe congenital weakness usually resulting in death from respiratory failure in the first year or so of life and that has material basis in heterozygous mutation in the ACTA1 gene on chromosome 1q42. Heterozygous mutation in the ACTA1 gene can also cause autosomal dominant typical congenital myopathy-2A (CMYP2A). Biallelic mutation in the ACTA1 gene causes autosomal recessive severe infantile congenital myopathy-2B (CMYP2B).
Identifier: DOID:0081340
Synonyms: autosomal dominant severe infantile congenital myopathy 2C; CMYO2C; CMYP2C
Parent terms: is a autosomal dominant disease; is a congenital myopathy
